Organism: Mus musculus (genes given as human orthologs)
Source: Harmonizome dataset Allen Brain Atlas Adult Mouse Brain Tissue Gene Expression Profiles
Set type: tissue
Association: gene-tissue associations by differential expression of gene across tissues
Measurement: gene expression by in situ hybridization

High expression (1256):
WNT3A SLC16A3 SNX4 ALDH1A2 C1orf185 GATA6 PARP10 C15orf40 TEX36 MBTD1 HK3 EGFL8 GATAD2A ANKIB1 TMEM240 BNC2 NR2E3 CLPSL2 SUZ12 ZNF711 TCIM SLC6A12 RPS27L MMP10 BMP5
TBX19 IL24 UVSSA LY6G6D ITM2A NT5C2 OTUD6A CFAP74 DCAF6 MICB UBE4A JHY ABHD15 PHAF1 TIRAP SLC6A13 COL1A1 SLC6A20 RTL4 GJB6 ZFP36 GPR15 MFNG RPP40 MEGF6
LTBP4 CTSE SPATA46 ARSI FCGRT APOE PRKAG3 TMEM82 TTC21B CYSRT1 SERPIND1 PIGN ZC3H7B PAX5 COLEC12 ITIH4 TNFRSF18 RHOH STK33 PLAT VSIG2 FMR1 CFL2 C5orf46 LIMS2
SHBG PLD4 TMEM64 IL2RA SUPT5H UBE2L6 CCDC51 TRMT44 ADAMTS7 TSPAN8 CD14 IFI16 KIF4A ZNF174 NR6A1 NID1 CPB2 CALCRL STMND1 CAD MYF6 NUP160 LYG1 CCR8 BMP2
OR13D1 RBM48 ALG8 XAF1 AEBP1 FOXD1 DPYS IER5L OLFML3 MMS22L MYO1F SLC3A1 OR1M1 EEPD1 CDCP1 SYF2 NEMP2 COMMD1 MPPED2 NINJ2 CRISPLD1 DOCK5 LCP2 MAD2L1BP PTH2R
PCYT1A ART1 SLC26A11 ATP13A5 BCAS1 GPC5 EFEMP1 DNMT3B ZFP41 LCN12 WNT5A C4orf36 LRRC56 EDN1 CXCR5 ARMC12 PFN4 COMTD1 SLC30A1 FAM167B AQP8 NT5E NFYC MYLIP PLCH1
HGF SYCP1 CCR1 AAMDC TAAR9 CENPU COL13A1 HPSE GLI2 STYXL2 ALDH7A1 SERPINB7 ZNF35 JMY SCLY SLC43A1 MBD5 DENND1C OAS3 RAD9B SLC22A8 SH3BP2 COXFA4L3 PARP14 VWF
STX19 POLR3G UBTD1 KLRD1 MYOC P3H2 IL18R1 RIPOR3 FAM180A CDH12 RPE65 NUDT17 CSRP3 ZFYVE19 SH2D1A MYL9 REEP3 POP7 SERPINB13 MRPL44 HP SLC19A1 LIPM TERF2IP LRMDA
SPINT4 IL33R PRG2 SPMIP5 DPY19L4 NUPR2 MGAT4C ZBTB12 NRL PEAR1 CYTH4 BEST1 APOA2 OR8H1 KCNK6 EYA2 SLC27A5 GRN CARD11 POLD1 CCDC182 PDCD2L COL4A6 VPREB3 SETDB1
ACKR5 DNAH8 PDE3B EIF3L GATA4 CUL2 GDF2 EFCAB9 AZI2 SLC13A3 HEXA ADAMTS2 CATSPERD EGFR FBXW9 PASK TMIE CFAP119 ADGRE5 FCMR SLC16A11 SPINT1 SMG6 NCBP3 PROS1
HAUS3 MRO WDR11 TLE6 SEMA3D GNA12 NMI DECR1 HSF5 ANPEP CFH UBAP1 KCTD19 CSF2RA KRT76 TRIM7 BARX1 B3GNT8 EFCAB7 ITGB7 KATNA1 ZNF580 EDNRA DOK2 CNKSR1
SCYL3 UBD DRAXIN PTGDS OVCA2 KLHDC7A ALOX12 VGLL1 AIRIM SPIC PRF1 RNASE12 NXNL2 SLC16A9 ARSA IGHMBP2 USP18 TRIM68 RASSF7 SNTG2 PTF1A RUMY1 TRAM1 HTRA3 VSTM4
C1orf56 ZNF627 UPP1 ANGPTL3 RNASE11 SOCS4 TMEM267 SLC38A11 TRIM6-TRIM34 SGK2 MATN4 INKA1 CCDC158 SUCLG2 CD200R1 FERMT2 TBX4 ZNF317 PPA2 ITGB1 ENG VTN TAF3 COX10 SPARC
WDSUB1 SMOC1 GRPEL2 CIMIP6 THBS2 RENBP UPK1A NCBP1 CNOT6 HDAC10 ITIH2 BMP4 IRX4 PNMA3 NAPSA KCTD18 CMTM2 UGT3A1 GASK1B UACA INTS4 UNKL FAM221A SPATA21 CCDC166
DIAPH3 PDGFRA CATSPERG BLZF1 SLC13A4 DUOXA2 ZNF691 AWAT2 ITGB2 LPO CENATAC FTSJ1 RNF4 DYNLT5 GFOD2 GSTM5 SLAIN2 ANKRD16 CD3D PCED1B FREY1 ACE2 UNC45B TNFRSF1A FBRSL1
LIPK NOTCH3 PIAS2 ZNF282 NCF4 KCNMB2 MGP NUP42 AMPD1 CCDC121 LEMD2 GRK6 SLC30A8 KPLCE PLA2G10 GRXCR1 CKMT2 C12orf56 CCDC14 NXT2 ABCA1 FLI1 RWDD4 SCARF2 SCX
RASIP1 ANGPT1 NEK4 TRIP11 GK5 TSPYL5 NID2 LRRC69 MTSS2 TMEM126B AK3 HOXC9 SERPINH1 MRC2 KLB MAP3K6 SPAG4 STOML3 CRNKL1 KEL GPX5 ICAM2 DDR2 RGMB HIPK4
FAM89A CCL19 ICOS TEX12 BST1 TRIB2 ABCA9 MRNIP GCNT2 PXMP4 UNC13C DHRS1 ANXA2 PGF COX17 CEMIP C7 P2RY12 RBP2 CHRNA7 SAP18 ADAM20 MAPT SPECC1 TIFA
CES3 APOC4 SLC25A10 HAL WIPF1 PDGFB NPHS2 SDHAF3 SLC27A3 UGT1A1 C6orf118 PGK2 ABCA12 FDXACB1 CYB5D2 TCF19 ZDHHC13 GSAP HIGD1C POLE2 ASB1 GFI1 LY6G5C AMN SERPINB12
PHGDH F8 FBXO47 KRTCAP3 PCDHA6 OR6F1 BCHE IRGM PARP12 ABO MRRF THEM5 NUP88 SLC9A4 C16orf78 SYAP1 CCN5 SERP1 DET1 TNNI2 DMRT3 FABP12 MXRA8 AP1S3 SMPDL3B
MOCS3 LRRC14B CAVIN1 FBXW5 BPGM LOC102723899 CLDN17 OPTC SLC12A7 ABCC1 SRGAP1 NIBAN2 SEMA3F HEPH SPIDR ZPLD1 DKK1 DMRTB1 ZNF778 RPL7 EIF2B1 GFPT2 GRAMD2A PATJ IL12RB2
SYPL2 GBP6 BLOC1S4 C11orf86 ANGPTL2 CTSF CYP20A1 TMEM140 PLAG1 CAPS2 CEP128 ACTRT3 NRN1L RPS19 ATP4B MUM1 TLL1 MMP8 CDCA5 CFAP184 VPS53 OR5J2 KCNK5 GCM1 CES4A
FNTB RNASE1 NEK2 RNF135 TMEM232 IGF2 NUDT2 AP2M1 ARPC5L PSMD6 WTIP UTP4 DSE SP6 CEP250 LSP1 SBK3 MAGEE2 FGD4 CCDC82 MICALL2 HLA-DQA1 CAPRIN2 ALOXE3 RBM18
GOLPH3L RHBDL2 RS1 OR5I1 GPX8 TTPA NUFIP2 ATXN3 IRX3 TSGA10IP OR51F2 TIMP1 NSF BDH2 TRNAU1AP GLMN QTRT2 PHF10 MYO1C METTL6 ENPP1 TMEM150B SPATA19 PRRG4 NIPA2
RNF40 FN1 TKTL2 KLF15 WNT9A AMOTL2 GMDS IFI35 SLC41A1 TKFC DUS2 CHST6 FAM13C PRDM6 ARMH3 MLLT1 FGL2 ZC3H10 MRPS35 OR4D5 VEGFA ADRB2 ZMIZ1 THBD NOX4
PHEX TRPC7 MTR MEX3A FAT4 MAD2L1 LRRC39 MCOLN2 ABCB7 CHRNE UBL4B RAB21 RALBP1 OSTF1 RAB39A CSHL1 HUS1 TMEM221 ADAMTSL1 SIX5 B3GNT4 CA9 COL1A2 KPNA4 KCNK15
NTAN1 RPL4 STYK1 CABP5 GALK1 ARHGAP30 PLEKHO2 RAD51D MICOS10 C15orf61 SCARF1 UTP11 CPED1 MCOLN3 CD300A LAS1L AIFM1 LAMP2 SBF1 ZNF334 OARD1 ACER2 MUSTN1 LAPTM4A SLC25A20
C1orf52 KRT79 GGN A4GNT ROBO4 PLEK2 SGF29 RPP25 ABCA6 CPA4 POU3F2 CRISPLD2 NSUN2 FITM1 EPYC ADAD1 COMMD5 TSC22D2 ADA DTYMK DCHS1 MCUR1 TNS3 GSTM4 RALGDS
OR7A17 MBD4 PIGV PRSS56 ALOX5AP TRIM42 FHIP2A SLC7A11 POFUT4 ITGBL1 YOD1 NRARP SLC47A1 LGSN MRI1 CLEC4M TLCD4 CPA2 REG3G NAGPA RHOBTB1 CMBL MEX3C CCNB3 SLC26A2
TATDN2 PCDHGA6 PSMB5 ECM2 DESI2 PNPLA3 SDS SLC16A12 EDEM2 COL6A2 PDXP ANKRD9 RNF24 CACHD1 DRC5 CNBD2 CBLN1 LRRC19 GNG5 CD164 SLC12A5 PROC TPPP2 APBA1 PARD6A
AK1 RNF216 ARHGEF6 IRX2 CHST9 ZNF48 ESRP2 ACBD6 RNF111 OXLD1 CRYBB1 DDX31 SPNS3 PARP3 IFNG ZNF780B CYP3A7 TMEM100 DPP3 TBC1D12 LZTFL1 MED1 BTN2A2 ECM1 ANGPT2
SELENBP1 DBT ZNF665 SPAG1 KRT7 YWHAZ MRTO4 AXL CEL CTSW RHPN2 MUC5B MRGPRX1 PIWIL4 TESPA1 AURKC SLAMF6 STAT5A FANCB LRRIQ3 RAB19 VIT ABRAXAS1 TOE1 PLEKHF1
PLEC IFNGR1 PRXL2C CSTF3 LIMA1 RBBP5 PRSS58 GAMT UQCRQ NUP210L TMEM185B PGM5 NYX GRAP H2BC18 NR1H3 BGN PTN BCL2L15 PRDM9 FAP TEX9 ELK4 CENPI CRY1
PDSS2 CBLN2 ADGRF4 SPO11 NEUROD4 TMEM174 FGF5 RUNX1T1 ITPRIP XDH TOMM40L LASP1 PWWP3B CBY1 AP1M2 PP2D1 NKAIN3 METTL16 IAPP RNASET2 CDH19 BRCC3 GLOD4 AMDHD2 SEPTIN6
LPAR1 TINAGL1 ARHGDIB PUDP TMPRSS11D CXCR6 KIAA0825 RAB3A CFAP90 VCL VIM COPS7B CTF1 TES DESI1 NQO2 SYTL3 F13B C1QC TAX1BP3 TREM1 CFB TREML2 PNN PQBP1
SYNGR4 PCDH10 GJB2 ZDHHC16 IPO11 AHNAK C2 LOC100652824 DTNA ROM1 WWC1 NOTCH2 UPK3B NMNAT1 THOC1 CPS1 B3GNT7 EGFL7 PEX12 CST8 PLCZ1 GYPC MEGF10 SUN5 EMILIN1
CFAP276 C1orf162 GIGYF2 THRAP3 CLIC4 PSAP RPL31 RRP9 FUCA1 SUSD1 APEX1 CHST15 THBS1 GPR141 IFT172 LECT2 CREB5 MAB21L4 OR2T1 C11orf24 CFL1 ZC4H2 SPICE1 RNF144B NPAS4
ELL3 SMARCAD1 ANG MAP1B ARHGAP28 CA3 CTSC ACKR4 TRIM71 LRCOL1 ASPDH GEMIN6 TIFAB LILRA5 AHRR CYBA FBLN1 PGD GCM2 NOP16 MS4A1 TMEM52B IL1R1 ANKRD53 INO80C
TRRAP CIMAP1A SCIN CFI NADK2 NUDT12 RARG RAB11B TEAD2 XRCC1 GEMIN4 ITIH5 DNAJC19 RAI2 AOAH ZBTB49 IP6K3 AMZ1 NFKBIL1 SIL1 PIDD1 SMO EXO5 IGF2BP2 VSIG10L
ANTXR2 GJA1 SOAT2 TUBA1B UGT2B17 LRRC20 BTBD6 MMP21 SEMA6A GBP5 BRSK1 TIMP3 GLI3 APLNR NLRP6 SLC25A18 SLC26A6 HPS6 LTO1 RPAIN ZNF567 GAB3 OGFOD3 CPSF2 HMGCS2
E2F2 CHD1 SPAM1 ZNF638 TMED5 FOXR2 LDLRAP1 TSTD1 UQCC6 OR7C2 EDARADD GRP NKG7 CDC14B TSPO2 RPL27A MAJIN SPSB2 HYLS1 DNAJC18 NEU4 TRIML1 PCOLCE TSPAN31 AKAP3
STMN2 STPG4 TAAR2 COL5A1 SDCCAG8 TNFSF4 PPIF OPA3 ZNF583 MYO15A TBATA GCLC LRWD1 WDR44 DDX6 PDZK1IP1 AP1G2 ADAP2 PPP3CC CD247 CYB561A3 TSPO RSL24D1 CIP2A CYP2J2
PCID2 EIF3C SLC35H1 SASH3 NEURL3 SERPINA12 PLCG1 KHNYN LRTM1 FNDC8 MYF5 PLEKHG2 HPGD SEPTIN14 RBAK LTBP1 LOXL4 JRKL FAU GLIPR2 FAM209B KREMEN2 RNF213 GLP2R VEGFC
TOX GLE1 XIAP ROBO2 CCNG1 RMI1 TMEM216 RPL24 ZNF397 MVP CHL1 STAB1 CYP1A2 DDX4 USP24 GXYLT1 CHM PPP1R14D LSM2 IRF7 OR14J1 AREL1 ACADVL ASB11 PRKX
SLC23A1 ANKK1 SAMD4A MIOS MST1R ZNF263 AIG1 UBE2Z TAS2R31 RPGRIP1 TMEM71 ETV2 PBX3 SLC15A5 CALU GUCA2A FBN1 PFKFB1 TGFB1 NTMT1 SNX14 CP PDE6A ZBTB44 SLC15A1
S100A1 NINL MRPL48 CHTF18 TCAF1 NEB ZNF426 TG XPO4 POLR3GL PHLDB1 PRSS22 ZIC2 SNRNP25 PIP4P2 GRTP1 LRP5 ENTREP2 OR2AG1 ACTN2 LARP7 FOXC1 OSER1 IGFBP5 PIK3R5
IL12A KIF27 TMCO4 ESM1 CMKLR2 WAC MYOM2 TLE3 TACC3 PDCD10 ZFHX3 CIITA GTPBP10 CST5 GZMK IFITM3 OCA2 MTX1 MCAT RNF141 MYNN BOLA3 MLLT6 DRAM2 KRT13
TXK FAAP24 BORCS8 ZNF496 SPACA7 LRP1 HLTF PHPT1 ATF3 YAE1 SDHAF2 ISYNA1 TMPRSS11F LRRC32 EFCAB6 DCTPP1 CERS2 ACTL9 TMA16 MORC4 GFAP STAT6 HNRNPD CDH16 FGFBP3
ARHGAP6 TYW1 MMP27 ME3 ADGRA3 CLDN5 ANKRD26 ACTA2 ERAS MRC1 FAM171A2 ARSK GOLT1B TIMMDC1 KLHL42 AADAC SLC2A8 TXNDC2 NEU2 DISP3 KIRREL1 GTF2E2 KRTAP13-2 TLE2 CFAP95
RP1 UBQLN3 C6orf163 SBNO2 UBXN2A TAS2R46 ATP6V0B TNFSF12 ZNF354C OR10P1 HS1BP3 GJA5 B4GALT2 PIPOX CBR3 ZNF750 ITK FNDC4 ACAP1 INVS F2RL1 TANGO2 GDPD1 UBQLN4 ANKH
TP53I11 CCNI RFTN1 ANKRD2 EPHX1 CD38

Low expression (357):
LGR5, ANKRD61, THADA, HMBS, TCTN2, ZNF579, PCDHB5, PRAP1, PRSS27, FAM170A, FAM117A, CCDC57, RIOX2, FANCI, AICDA, IFT140, CAPN3, FOXN4, BDP1, FREM1, PDE8A, HOXA2, OTULINL, CXCR1, ATOH8,
LMF1, NCOR1, TYSND1, UTP25, TADA2B, MREG, APOBR, PYCR2, MSH6, TMEM204, SPMAP2, PHOX2A, IRF8, MRPS23, TMEM40, TSPAN32, FDXR, GNS, ONECUT2, TONSL, HAND1, PRSS50, PLXNA2, MYCT1, TOP3A,
PRPF18, PEMT, ITFG2, SPRR1A, DUSP9, INHBA, TRUB1, DYDC1, CCDC9B, PCSK5, BICC1, TRPM5, TTLL9, ARK2C, OSM, NAGLU, ADAT2, CCDC38, SLC30A5, PDCD6, SNX13, RALA, GCNT1, PPP1R3F, MORN1,
APMAP, GADL1, PGGT1B, HMGXB3, EIF2S1, APOM, ABHD12B, ATAD2B, CABLES1, MGARP, TMC4, ALG6, SPRTN, PHYKPL, MOSPD2, NPC1L1, PIP5K1B, MRPS2, AANAT, YTHDC1, TMEM273, FABP1, UPF3B, DEPDC7, GUCY1B1,
ZNF628, RNF186, PLSCR4, PAK1IP1, LRRC14, E2F7, ZNF146, LY6G6C, FAM229B, DRC2, TMED3, ODAD3, CCDC97, PAICS, KRT14, C2orf42, GALR2, SMIM5, RAC2, CSN2, CFTR, POT1, RETREG1, CPA5, NRM,
PURG, CDCA7, LENEP, MIER2, EHMT1, ASB14, DNAJB7, TM7SF2, GNAI3, NDUFA7, PPP1R2, EFHC1, ZNF260, ADAMTS6, PTRH2, MGAM, BIRC5, IL36A, CAPN10, POU4F1, DDX47, MED23, BHMT2, PLAAT5, KNOP1,
TMEM209, SYK, ME2, MSH4, NFAM1, AR, TAF1, BBS7, WFDC5, ZMYM2, DPH7, SLC30A7, ZC3H8, RNASEH1, CFAP300, NME2, NUCB2, GNB3, VEPH1, MSH2, TRPM1, CHST10, SEPTIN1, CC2D1B, COL4A3,
RPL30, WLS, VPS4B, CHMP3, APEX2, SPRY2, THNSL2, SLC35F5, AP1AR, EPS8L1, BCL3, PXYLP1, TMEM121, BICDL1, SRL, TMEM266, LIN7A, ZMYND15, MORC3, BARX2, MRGBP, HOXC13, CMPK1, CDC14A, FAM53C,
MAGEB16, BRAP, ATXN7L2, GPR62, SNRPD3, MLLT3, ZNF3, IFT22, ELK1, ZC2HC1B, RLIM, SLC31A1, PER1, UCP2, AASS, DNAJC3, SH3PXD2A, TMEM114, HSD11B1, SPACA3, PPP1R15B, MISO1, UFL1, TM2D1, KCTD6,
MSL3, ADAMTS17, KDM4D, WDR4, ATG7, RTL5, RXYLT1, NR0B2, BMP10, CHMP2B, POLG2, ATG16L1, ZBED3, DLGAP5, PLA2G2F, HDAC9, TTLL11, TLX2, CELA2A, FILIP1, IFT81, CENPN, VDR, KRT40, NR2C2AP,
PLIN2, ALDH1A3, CDKL1, RBM11, BPIFB1, CNIH2, MORC2, SLC5A9, IRF1, DNAH9, PPFIA1, TAS2R41, RIPK3, TRIP13, MED10, FFAR2, MPC1, IFT27, ING3, GALC, TIGD3, CYP2U1, SRD5A3, DDX18, DUSP14,
EPM2A, IDUA, GIMAP4, EBPL, KLHL15, ZNF689, PSMD13, QTGAL, PTPN14, PIGF, DNAJA4, DNAJB9, ZNF560, SLC68A1, ABCB11, SLC12A6, DNAJC14, C9orf85, ANKS3, UBXN11, SMIM23, MAP9, XRRA1, CHAC1, TEFM,
PREX1, BRME1, SLC7A5, TFR2, PILRA, TACR2, MAT1A, ADGRF5, CDC5L, TTC9C, CD79B, PROK2, ZNF408, POLR2A, LRFN3, RPS17, MLANA, KAT14, TNFRSF10A, PLA2G1B, VN1R4, ZDHHC1, AAAS, SFT2D2, VMA22,
MYRIP, EDEM1, LIMD1, PUSL1, NEUROG1, PGLYRP3, TSSK4, XRN1, TTC29, LRRC34, ENDOU, TMEM247, BRIP1, C22orf23, TAF1D, CCDC122, CDK15, NUF2, SLFNL1, SDHB, LIN28B, CRYBG2, UBQLN2, SLC10A1, SLC35D2,
CYB561D1, RBBP9, KCNMB4, PAK5, METTL14, URI1, ADRA1A

Gene list: liminal reticular formation of m2
